GO0004004 atp dependent rna helicase activity
Mus musculus, miEAA, miRWalk GO mature

microRNAs (3):
- mmu-miR-136-5p
- mmu-miR-15a-5p
- mmu-miR-149-5p
